Organism: Homo sapiens
Source: DGIdb

Targets (10):
- SCN3A (sodium voltage-gated channel alpha subunit 3): blocker; ChEMBL
- SCN4A (sodium voltage-gated channel alpha subunit 4): blocker; ChEMBL
- SCN11A (sodium voltage-gated channel alpha subunit 11): blocker; ChEMBL
- SCN10A (sodium voltage-gated channel alpha subunit 10): blocker; ChEMBL
- SCN1A (sodium voltage-gated channel alpha subunit 1): blocker; ChEMBL
- SCN2A (sodium voltage-gated channel alpha subunit 2): blocker; ChEMBL
- SCN7A (sodium voltage-gated channel alpha subunit 7): blocker; ChEMBL
- SCN8A (sodium voltage-gated channel alpha subunit 8): blocker; ChEMBL
- SCN5A (sodium voltage-gated channel alpha subunit 5): blocker; ChEMBL
- SCN9A (sodium voltage-gated channel alpha subunit 9): blocker; ChEMBL

Compound: NKTR-171
